GO term: retromer, tubulation complex
Species: Schizosaccharomyces pombe
Database: Gene Ontology annotations
Description: The dimeric subcomplex of the retromer, believed to be peripherally associated with the membrane. This dimeric complex is responsible for remodeling endosomal membranes to form a tube-structure to which cargo molecules are selected for recycling. The budding yeast complex comprises Vps5p and Vps17p, and may contain multiple copies of a Vps5p/Vps17p dimer. The mammalian complex contains SNX1 or SNX2 dimerized with SNX5 or SNX6.
Identifier: GO:0030905
Synonyms: heterodimeric membrane-deforming retromer subcomplex; retromer complex, outer shell; SNX-BAR dimer
Parent terms: is a membrane protein complex; part of retromer complex
Aspect: cellular component
Evidence codes: IBA biological aspect of ancestor

Genes annotated directly (2):
- vps5 (retromer complex subunit Vps5): part of, IBA
- vps17 (retromer complex subunit Vps17): part of, IBA
